Organism: Homo sapiens
Source: MSigDB C2, Enrichment Map gene sets

Genes (5):
- EIF4E (eukaryotic translation initiation factor 4E)
- FBL (fibrillarin rRNA 2'-O-methyltransferase)
- GPT (glutamic--pyruvic transaminase)
- MAPK14 (mitogen-activated protein kinase 14)
- NUCLEOLIN (nucleolin multifunctional protein)

Pathway: BIOCARTA_SARS_PATHWAY
